Relations of Homo sapiens GNG12-AS1 in curated interaction databases, through Pathway Commons

GNG12-AS1 interacts with HNRNPH1 (BioGRID) [PMID 26760575].